# functional diarrhea

Organism: Danio rerio
Source: Alliance of Genome Resources disease annotations
Evidence codes: IEA electronic annotation

Associated genes (2):
- fosaa (Fos proto-oncogene, AP-1 transcription factor subunit a): marker via orthology, IEA based on Fos (Rno)
- fosab (Fos proto-oncogene, AP-1 transcription factor subunit b): marker via orthology, IEA based on Fos (Rno)

Identifier: DOID:11371
Synonyms: functional diarrhoea
Parent terms: is a diarrhea; is a colonic disease
